Organism: Homo sapiens
Source: ChEA3 tissue library, muscle
Content: genes co-expressed with the factor in samples of this tissue

Co-expressed genes (300):
SCUBE1, GPR85, MTHFD2P1, HMGN1P14, RPS3AP46, RNASEH2B, GPR35, UBTFL9, RPGRIP1, MINAR2, FFAR2, FABP5P3, PRDM1, CYCSP35, ELAVL3, RP11-350G24.2, CHST5, PPM1N, TTLL5, TNFRSF13C, AC091493.1, RP11-480O10.2, RP11-43P5.1, GSTT4, RP11-93O17.2,
SULT1A1, OR8B5P, BCDIN3D, USP27X, MSI1, WNT3, CELF4, TFAP2C, TTC39C, ADRB1, KRTAP5-4, PDGFA, RP11-428P16.3, CD3G, EFR3B, LTB4R, CELF5, NIFKP4, OR9Q1, HAUS5, HNF1B, KCNA3, RP11-334E6.2, SLC22A9, SEC63P2,
DCUN1D3, PRR14, RP11-473P24.2, MSX1, LYPD3, FGF17, MON1B, CHRDL2, EEF1A1P31, SLC25A48, KB-1980E6.2, ARRB2, ZFP36L2, SLX4IP, OPRK1, USP44, RP11-159K7.1, CD19, TRBJ1-5, RHOXF2B, PTCH1, TIAL1, KIAA0930, ZMYND15, KCNB2,
NTN1, FOXF2, FOXF1, ALKAL1, BICDL2, ENTREP3, VAMP2, RP11-809N8.5, RGCC, CIZ1, HDAC10, NR2F1, RP1-34L19.1, MS4A2, CXCL16, GDPD3, LTBP4, DOK2, PAX1, KLLN, RIPOR3, C10orf105, BTBD2, ITIH5, MIR9-1HG,
QSOX1, TULP2, DLX5, ADAM33, PPIL6, CNOT3, ZBTB7A, SRSF4, NKX6-1, RPL3, FGFR1, FOXQ1, EPHX1, ZNF703, CAMK2N1, CSNK1D, TNFRSF14, ANO1, GNL1, GABBR2, MINK1, TRIM41, NLGN2, RP11-345F18.1, TNFSF12,
MRGPRF, CLIC6, TOX4, MAP7, RHBDL3, SPON2, FMR1, EMX2, NUMBL, EPHB6, LILRB1, TWIST2, KXD1, SLC8B1, EPAS1, PIDD1, RSPO1, TRIM29, RIN3, RPL23A, OR7E36P, FANCD2, PLEKHO2, SSH3, BAIAP2L1,
RHOV, PRSS12, BAG4, NPM2, SOCS1, DNM1, HOXB5, FAM76A, GCM1, PGBD4, TRBV7-9, LRTM1, ADM, NOS2P1, SF3A2, RPL18A, ZNF385A, GRM3, PODN, AC234582.1, LITAF, PGM5P4, HOXA5, HSP90AA4P, SCAMP4,
FCGRT, ANGPTL2, IRF4, MPZL3, GDF10, LLNLF-173C4.2, LRFN3, GSTM5, SERPING1, CDH19, TRBV5-8, RUSC1, RAB3IL1, MAPK3, AC073055.2, PCNX2, ELANE, HLX, GUCY1B1, MDGA1, ISL2, TMEM198B, MFAP4, TEX29, AC012306.2,
ZNF503, SGSH, RP5-1024G6.9, LRRN4CL, SFI1, H1-0, PPIE, CCBE1, MAST3, FBRS, CDKL1, HHEX, MEN1, SH2D2A, TBC1D10B, COL17A1, FOXB1, C1S, CASC3, CLCA2, PERP, CRTC1, RPS2, OSR2, CLDN23,
JDP2, NHERF2, TCF21, RECK, OSBPL5, SPDYC, PAK3, PCSK2, DEF6, MNX1, SHROOM1, GRK5, USP21, SLC35E2B, HINT3, SEMA3F, EMD, RP11-413E6.2, MAPK7, SETD1A, F3, HOXA3, RP11-577H5.5, CSNK1E, ZDHHC18,
GUSB, KLF4, TTC21A, FMOD, FOXG1, HLA-C, PRELP, CDK5RAP3, NPR2, BCL11B, DEPP1, SORBS3, PI4KB, LAYN, ST6GALNAC6, CD302, WDR43, PRSS30P, GRIK4, ZIC5, CPE, GAA, BARHL2, LARGE2, IL15RA,
ADAMTS8, FARSBP1, RP11-134C1.1, GPR160, HS6ST1, HS3ST6, GARIN5B, GPNMB, RDH10, RANBP3, CKMT1B, F2RL2, HAUS7, DLX4, FOXC1, DENND2D, SDC3, REX1BD, ZIC2, PRRT1, PILRA, MUC1, LRRC32, NFATC4, STOM

Transcription factor: RUNX3 (RUNX family transcription factor 3)
